# mmu-miR-451

Organism: Mus musculus
Source: Enrichr library TargetScan microRNA 2017
Set type: predicted targets of a microRNA
Resource: http://www.targetscan.org/

Genes (378):
Aff4, Snrnp48, Gatad2b, Agps, Gk, Elavl2, Ctsc, Tcf4, Mtmr9, Tbx1, Cpeb3, Itpk1, Pcdhgb6, Sptb, Adcy2, Vapa, Cdon, Dnajc18, Fkbp14, Gnai3, Rtkn2, Srxn1, Map7, Vps53, BAGE3,
Szrd1, Ybx1, Lipg, C5ORF51, Ythdf2, AKR1B15, U2surp, Ccnyl1, Rtl6, Zcchc3, Adarb2, Tbx19, Kalrn, Pcdhb14, Psd2, Kcnj15, Tcaim, Thrsp, Tsen15, Map10, Mmd, BAGE2, Btbd9, Cldn18, Fbxo33,
Tm2d2, Aacs, Fam53c, Ano6, Dynlt5, Gk5, Emsy, Prdm4, Nrxn3, Rbm15b, Slc16a2, Actr3, Cgnl1, Ddah1, Tenm2, Peli2, Ankrd27, Lum, Ywhaz, Tmem209, Dapk1, Ccng1, Btbd7, Map1b, Aktip,
Cep55, Pcdhga4, Zmat1, Smim3, Setd5, Nsa2, Ablim1, Tnfsf11, Rac1, Dusp3, Synrg, Prrg4, Slc5a3, Atp11c, Aspg, Reep5, BAGE4, Slc2a4, Gdf6, Pcdhga9, Taf9b, Cxcr6, Onecut2, Atmin, Ppfia4,
Hmgcs1, Gfra2, Pura, Aldh1a3, Slc1a4, Sos1, Naaladl2, D630045J12Rik, Cotl1, Bag4, Rft1, Pcdhga3, Me1, Cnksr2, Edar, Bcat1, Zfp1, Mrpl50, Vangl1, Phf14, Celf2, Wwtr1, Lox, Map9, Synpo2,
Pxmp4, Papolg, Ap1s2, Xrcc1, Hmgb3, Hp1bp3, Fgf5, Atp5mg, Klf14, Ubac2, Dcun1d4, Slc43a2, Elovl7, Osbpl6, Ash1l, Tdrd5, Yes1, Atp8a2, Arf1, Sec62, Zic3, Haus6, Nsun7, Cep43, Casq1,
Timp2, Tmem192, Grin3a, Tmem26, ZNF644, Cox10, Ptpn21, Pcdhgc5, Lypla1, Pcdhgb7, Herpud1, Trim66, Prkg2, Abhd17b, Cdc42se1, Nav1, Pcdhgb5, Lef1, Efhd1, Tmem181a, Ttn, Osm, Kifc1, Gbp7, Samd4b,
Atcay, Qki, Ppargc1a, Wdr64, Dach1, Ints7, Nfib, Slc20a2, Stmn2, Mcts1, Trpc3, Kdm5a, Slc44a1, Pcdhgb2, Fam171a1, Atxn1, Lss, Parva, Eif4ebp2, Cenpu, Tmem51, Smc5, Stab2, Ikzf2, Pcdhgc3,
Heg1, Wif1, Bex4, Cadm2, Cdc50a, Nhs, Slc44a5, Pcdhgb4, Cab39, ZNF449, Anxa13, Col11a2, Ankrd46, Nrarp, Cplx2, Tube1, Crot, Ppfia2, Mrps27, Ebf1, Baz2b, Pecam1, Npr3, ZNF197, Tbc1d30,
Riox2, Irf2bp2, Sash1, Top2a, Pcdhga10, Fbxo28, En1, Cdc14a, Rfx4, BAGE5, Selenot, Patl1, Dynlt4, Zzz3, Egln3, Etnppl, Helz, Ppa2, Zfp142, Nek9, Pcdhga2, Jrk, Trpa1, Nt5m, Pcdhgb1,
Slain2, CXORF38, Psmb8, Pcdhgc4, Cdk6, Map3k9, Cyfip1, Cga, Gabarapl1, Fam110d, Dock4, Rer1, Fli1, Syngr2, Aicda, Cdkn2d, Pdgfa, Zfhx3, Flvcr1, Rcor3, Pum1, Klrd1, Srgap1, Ulk2, Stpg1,
Slc1a2, Pcdhga8, Gdap1, Wnt7b, Plod2, Lsm5, Erg, Galnt4, Zfand3, Psen1, Snai2, Raver1, Phf20l1, Myt1l, Cdca7, Cpd, Slco2a1, Mapkbp1, Abhd13, POC1B-GALNT4, Dzip1, Septin8, Sptssa, Cilk1, Osgin2,
Ackr5, Ccrl2, Pcdhga11, Plekho2, Slc38a9, Arfip2, Surf4, Lpin2, Tlr4, Fign, Pcdhga6, Klk7, Ttc9, Macroh2a1, Gopc, Pcdhga12, Ttc38, Entpd1, Arl15, Treml4, Mims2, Dnajc27, Tril, Ak4, Slc35e1,
Matr3, Rhoj, Kcnk15, Ap1g1, Aass, Fbln7, Gdpd4, Trps1, Osr1, Rasgrp1, Mex3c, Myc, Stk39, Nabp1, Epb41l4a, Gpr34, Daam1, Copa, Mme, C1ORF68, Ado, Samtor, Sec61a1, Igf2bp3, Gart,
Tmem231, Lratd2, Klhl5, Pcdhga7, Pmp22, Pcdhga1, Col4a4, Wasf1, Tprg1, Sprn, Irs2, Parg, Emc4, Gpr85, Chn1, Grpel2, Lin7c, Phactr2, Bach2, Nsun4, Nxpe3, Bcl6b, PCDHGB3, LINC01465, Bach1,
Baiap3, Btbd3, Pcdhga5
